# Neurotransmitter Transport (GO:0006836)

Organism: Homo sapiens
Source: Enrichr library GO Biological Process 2026
Set type: genes annotated to a Gene Ontology biological process
Resource: http://www.geneontology.org/

Genes (63):
ATP1A2, BRSK1, CHAT, DVL1, GRM4, HRH3, LIN7A, LIN7B, LIN7C, NRXN1, NRXN2, PDZD11, PPFIA3, PTPRN2, SLC17A6, SLC17A7, SLC17A8, SLC18A2, SLC18A3, SLC1A1, SLC1A2, SLC1A3, SLC1A6, SLC1A7, SLC22A1,
SLC22A2, SLC22A3, SLC25A18, SLC25A22, SLC28A2, SLC29A1, SLC29A2, SLC29A4, SLC32A1, SLC38A1, SLC38A2, SLC5A7, SLC6A1, SLC6A11, SLC6A13, SLC6A14, SLC6A15, SLC6A16, SLC6A19, SLC6A2, SLC6A20, SLC6A3, SLC6A4, SLC6A5, SLC6A7,
SLC6A9, SNAP25, SNAPIN, SNPH, STX1A, STX1B, SYN2, SYN3, SYNJ1, SYT1, UNC13A, VAMP1, VAMP2
